Gene list: SIRT6
Species: Homo sapiens
Database: Harmonizome dataset Pathway Commons Protein-Protein Interactions
Description: sirtuin 6. This gene encodes a member of the sirtuin family of proteins, homologs to the yeast Sir2 protein. Members of the sirtuin family are characterized by a sirtuin core domain and grouped into four classes. The functions of human sirtuins have not yet been determined; however, yeast sirtuin proteins are known to regulate epigenetic gene silencing and suppress recombination of rDNA. Studies suggest that the human sirtuins may function as intracellular regulatory proteins with mono-ADP-ribosyltransferase activity. The protein encoded by this gene is included in class IV of the sirtuin family. Alternative splicing results in multiple transcript variants.[provided by RefSeq, Jul 2010] (NCBI Entrez Gene Database, 51548)
Link: http://www.ncbi.nlm.nih.gov/gene/51548
Set type: interacting protein
Association: protein-protein associations from low-throughput or high-throughput protein-protein interaction data
Measurement: association by data aggregation

Genes (31):
FAF1, ABCF2, SKP2, PSMD2, MLF2, STUB1, UBE2D1, NCOA2, CCNDBP1, AKT1, MDM2, CHD3, RELA, AARSD1, XRCC6, HSF2, TP73, RB1, UBC, MYC, AR, VIM, XRCC5, NR0B2, FKBPL,
PRKDC, MLF1, NRF1, ELF5, FOXO3, PML
